Organism: Homo sapiens
Source: Harmonizome dataset HMDB Metabolites of Enzymes
Set type: metabolite
Association: protein-metabolite associations by manual literature curation
Measurement: association by literature curation

Genes (34):
- APOA1 (apolipoprotein A1)
- APOA4 (apolipoprotein A4)
- APOA5 (apolipoprotein A5)
- APOB (apolipoprotein B)
- APOC3 (apolipoprotein C3)
- APOE (apolipoprotein E)
- CD36 (CD36 molecule (CD36 blood group))
- CEL (carboxyl ester lipase)
- CES1 (carboxylesterase 1)
- CETP (cholesteryl ester transfer protein)
- CPT1A (carnitine palmitoyltransferase 1A)
- CPT1B (carnitine palmitoyltransferase 1B)
- CPT2 (carnitine palmitoyltransferase 2)
- DGAT1 (diacylglycerol O-acyltransferase 1)
- DGAT2 (diacylglycerol O-acyltransferase 2)
- LIPA (lipase A, lysosomal acid type)
- LIPC (lipase C, hepatic type)
- LIPE (lipase E, hormone sensitive type)
- LIPF (lipase F, gastric type)
- LIPG (lipase G, endothelial type)
- LPL (lipoprotein lipase)
- MGLL (monoglyceride lipase)
- MOGAT1 (monoacylglycerol O-acyltransferase 1)
- MOGAT2 (monoacylglycerol O-acyltransferase 2)
- MOGAT3 (monoacylglycerol O-acyltransferase 3)
- MTTP (microsomal triglyceride transfer protein)
- P4HB (prolyl 4-hydroxylase subunit beta)
- PLB1 (phospholipase B1)
- PNLIP (pancreatic lipase)
- PNLIPRP1 (pancreatic lipase related protein 1)
- PNLIPRP2 (pancreatic lipase related protein 2 (gene/pseudogene))
- PNPLA3 (patatin like domain 3, 1-acylglycerol-3-phosphate O-acyltransferase)
- PNPLA4 (patatin like domain 4, phospholipase and triacylglycerol lipase)
- SLC27A1 (solute carrier family 27 member 1)

Gene set: TG(20:3n6/20:2n6/20:3n6)
Link: http://www.hmdb.ca/metabolites/HMDB53857
